positive regulation of adenylate cyclase-activating G protein-coupled receptor signaling pathway
Mus musculus, Gene Ontology annotations

Any process that activates or increases the frequency, rate or extent of an adenylate cyclase-activating G protein-coupled receptor signaling pathway.

Identifier: GO:0106071
Synonyms: positive regulation of adenylate cyclase-activating G-protein coupled receptor signaling pathway
Parent terms: is a positive regulation of G protein-coupled receptor signaling pathway; is a regulation of adenylate cyclase-activating G protein-coupled receptor signaling pathway
Regulates: positively regulates adenylate cyclase-activating G protein-coupled receptor signaling pathway
Aspect: biological process
Evidence codes: IDA direct assay; IEA electronic annotation; IMP mutant phenotype; ISO sequence orthology

Genes annotated directly (8):
- Adrb1 (adrenergic receptor, beta 1): involved in, ISO
- Crhr2 (corticotropin releasing hormone receptor 2): acts upstream of or within, IDA PMID:19246489
- Gsk3a (glycogen synthase kinase 3 alpha): involved in, IMP PMID:20516643
- Mrap (melanocortin 2 receptor accessory protein): involved in, ISO
- Mrap2 (melanocortin 2 receptor accessory protein 2): involved in, IEA; ISO
- Nos1 (nitric oxide synthase 1, neuronal): involved in, IMP (part of positive regulation of the force of heart contraction) PMID:17242280
- Nrxn1 (neurexin I): involved in, ISO
- Pomc (pro-opiomelanocortin-alpha): involved in, IDA (occurs in hypothalamus; occurs in neuron) PMID:25096581
